# Human rhinovirus B91 3D

Organism: Homo sapiens
Source: Enrichr library Virus-Host PPI P-HIPSTer 2020
Set type: human proteins that interact, or are predicted to interact, with a virus or viral protein
Resource: http://phipster.org/

Genes (36):
- SUMO2 (small ubiquitin like modifier 2)
- GSK3B (glycogen synthase kinase 3 beta)
- POU2F1 (POU class 2 homeobox 1)
- HSPA4 (heat shock protein family A (Hsp70) member 4)
- ACTN4 (actinin alpha 4)
- APP (amyloid beta precursor protein)
- ELAVL1 (ELAV like RNA binding protein 1)
- CDK2 (cyclin dependent kinase 2)
- CUL3 (cullin 3)
- ATM (ATM serine/threonine kinase)
- CAND1 (cullin associated and neddylation dissociated 1)
- SKP1 (S-phase kinase associated protein 1)
- HBM (hemoglobin subunit mu)
- GRB2 (growth factor receptor bound protein 2)
- ESR1 (estrogen receptor 1)
- EGFR (epidermal growth factor receptor)
- TP53 (tumor protein p53)
- TAP2 (transporter 2, ATP binding cassette subfamily B member)
- CUL1 (cullin 1)
- TERF2 (telomeric repeat binding factor 2)
- NPM1 (nucleophosmin 1)
- CD8A (CD8 subunit alpha)
- CTNNB1 (catenin beta 1)
- CSNK2A1 (casein kinase 2 alpha 1)
- YWHAQ (tyrosine 3-monooxygenase/tryptophan 5-monooxygenase activation protein theta)
- BAG3 (BAG cochaperone 3)
- STAT3 (signal transducer and activator of transcription 3)
- BRCA1 (BRCA1 DNA repair associated)
- MSN (moesin)
- PSMD1 (proteasome 26S subunit, non-ATPase 1)
- UBC (ubiquitin C)
- PLS3 (plastin 3)
- RAD23B (RAD23 nucleotide excision repair protein B)
- ALB (albumin)
- KDM1A (lysine demethylase 1A)
- EZR (ezrin)
